hsa-miR-4303
Homo sapiens, Harmonizome dataset TargetScan Predicted Conserved microRNA Targets

Link: http://www.targetscan.org/cgi-bin/targetscan/vert_70/targetscan.cgi?mirg=hsa-miR-4303
Set type: microRNA
Association: target gene-microRNA associations predicted using conserved miRNA seed sequences
Measurement: association by computational motif search

Genes (354):
PRUNE2, PUS7, UBASH3B, RNGTT, MAP6, GALNT1, PABPC1, EIF2B2, SRSF9, ZFYVE9, NODAL, TARS3, MYO5B, NAPG, ATP6V1E2, ACSM5, MTCL1, GRID1, MTURN, DAO, SIRT2, NREP, LPGAT1, VCL, PTGER4,
FAT3, BTBD7, SPTBN1, RCAN1, COG5, IGSF23, RAB6B, DCBLD2, FLT1, GRIA4, ZSCAN2, RORC, DIP2C, RRP8, CNOT6L, TRAF3, FAM89B, PMEPA1, TRAK2, PTEN, CLPB, HOXC8, ERCC4, C1QTNF3, SLC13A5,
PPM1B, POMGNT1, PLS3, SNX22, TAX1BP3, ARRDC3, C1orf21, CRTC3, COPS2, TBX19, FAM168B, CAMSAP1, MYEOV, NAP1L5, GTF3C4, CSTF1, ANKRD13B, PTBP2, DIO1, TRIM44, JAG1, POU6F1, IL36RN, CHIT1, GABARAP,
DBNDD1, ZFR, FHDC1, GID4, SOX5, PDP1, SSPN, ADCY7, ANKRD6, B3GALT5, LYPD6B, UBE2Z, PLXNA4, UBE2E3, PURB, NBR1, ACSL3, ACADSB, MYT1L, ZFP91, STX6, STN1, ATP6V1A, CNNM1, KCNQ3,
RGS7BP, CSF1, PAFAH2, RFC1, PKNOX1, GAREM1, SPTLC2, RIMKLB, CTDSPL, FRAS1, PPARGC1B, RELL2, RAB11A, VPS37A, MEX3A, UBAC2, DNAJB2, CNBP, ZCCHC3, URGCP, SMAD4, FKBP1B, SYNC, LRRC1, CRKL,
NPAS3, FAM20B, B3GNT1, ASIC2, NUDT3, PRRT4, RPS10-NUDT3, GARRE1, SET, UHRF1, SLC4A7, SCNN1A, SFXN5, IL10RA, CLHC1, KALRN, CIBAR2, ZNRF3, ZNF592, EDN3, GMEB2, KPNA3, C16orf82, ASPH, MBD6,
CCL22, NOL6, PSEN1, TEX261, NACC2, FBXL20, VAX2, HEG1, TP63, CYRIA, DNALI1, CCDC170, FIGNL2, RPRD1B, KCTD7, IKZF2, RAB3B, PTAFR, CNTNAP1, SYS1, ARID2, MTA2, USP46, BCL2, WIPF3,
PSTPIP2, SP1, CCDC24, ANGPTL4, UVRAG, ESRP1, DHCR24, LIN28B, SLC25A4, MTF1, KMO, PXMP4, AGPAT4, RAB11FIP4, SERP1, NAA60, ANO2, POP4, TCF7, INSR, NIPAL1, GLO1, MLLT6, TMEM236, SLC6A1,
AK3, LHFPL5, KIF3B, FNIP1, PDE4DIP, TET3, PPP2R5E, EFCAB14, SLU7, VAV3, SAMD12, TAB3, CS, ATG9A, NAA80, RPP14, MFHAS1, CTNNB1, EEF1A1, WNK3, PAX6, FBXO41, DPYSL2, SLC12A6, PBX4,
EXOC7, SCN7A, LRRC2, ACVR2B, NADK2, TMED9, SLC22A17, BRPF3, NECTIN2, HHLA1, SF3B3, TMEM33, LUZP1, DTX3L, WIZ, AK5, DDHD1, BMPR2, RANBP2, PTPN7, KIAA0232, COL4A6, SMG6, TRANK1, FRAT2,
PDK4, TOMM40L, SARM1, SLC4A8, CCER1, CELF2, CBFA2T3, DKK3, PSKH1, IFITM10, MARK2, NYAP2, KSR2, PLAG1, BCL11A, GPD1, YIPF6, CACNA2D2, FAM53B, MTHFR, FOXK2, VAMP4, AAK1, GNAT1, DLG3,
PARD3B, MBNL1, ACADS, EDA, TMEM121B, HIC2, ANKRD28, LGSN, TCEANC2, DAGLA, NALF2, GRIN3A, N4BP1, ITGB8, FZD4, LIF, MBNL3, FBXO33, GPAT4, SH2B3, CAMKK1, ATP5MF-PTCD1, SMAD3, PTCD1, SLC7A11,
WIPF1, ONECUT2, NEMP1, VAPB, TNKS, C17orf75, UBTF, LRRC15, QKI, LRRC55, SYT14, PTCH1, TTYH3, LSAMP, CTDSPL2, DCX, MAF, LONRF2, CISD3, NAV1, CUL3, SRL, RUNX1, SLCO3A1, PHF21A,
ARFGEF3, PTPRD, SMC1A, INKA2, UBE2QL1, TREML2, GSPT1, NSL1, ADARB2, PAX7, ERC1, STRN, SLC24A2, JDP2, DCAF10, ERLIN2, CLSPN, GATAD2B, TMEM164, HLF, IQCE, TP53INP2, KIAA0408, TRABD2B, WASF2,
ZBTB40, ZCCHC24, PAPPA, MLEC
